Organism: Homo sapiens
Source: Gene Ontology annotations
Aspect: biological process
Evidence codes: IBA biological aspect of ancestor; IDA direct assay; IEA electronic annotation; IMP mutant phenotype

Genes annotated directly (10):
- ARF6 (ARF GTPase 6): involved in, IMP PMID:21951725; IBA; IEA
- CDC50A (cell division cycle 50 P4-ATPase accessory subunit A): involved in, IMP PMID:21914794
- MICALL1 (MICAL like 1): involved in, IMP PMID:23596323
- PACSIN2 (protein kinase C and casein kinase substrate in neurons 2): involved in, IMP PMID:23596323
- RAB35 (RAB35, member RAS oncogene family): involved in, IMP PMID:21951725
- RCSD1 (RCSD domain containing 1): involved in, IBA
- TOLLIP (toll interacting protein): involved in, IDA (has input TOM1L2; has input TOM1L1; has input TOM1) PMID:16412388
- VPS35 (VPS35 retromer complex component): involved in, IMP PMID:28892079
- WASHC2A (WASH complex subunit 2A): involved in, IMP PMID:28892079; IBA
- WASHC2C (WASH complex subunit 2C): involved in, IMP PMID:28892079; IBA

Further genes annotated to more specific terms (3):
ARL8B NRP1 RAB5A

GO term: protein localization to endosome
A process in which a protein is transported to, or maintained in, a location within an endosome.
Identifier: GO:0036010
Synonyms: protein localisation in endosome; protein localization in endosome
Parent terms: is a protein localization to organelle
Child terms with annotated genes: protein localization to early endosome (3)
